Gene set: U4 snRNP (GO:0005687)
Species: Caenorhabditis elegans
Database: WormEnrichr library Coexpression Predicted GO Cellular Component 2018
Set type: genes predicted for the term from their co-expression with genes already linked to it

Genes (119):
apc-11, arv-1, asd-1, ash-2, baf-1, bir-1, brc-1, bub-3, bud-31, cdc-73, cdl-1, chaf-1, cir-1, cks-1, copz-1, cox-5A, cpf-2, crn-1, csc-1, csn-5, cyb-1, cyn-11, cyn-12, dib-1, dlc-1,
dnj-23, dpy-30, dscc-1, dss-1, dyrb-1, eelo-1, elb-1, elof-1, fndc-1, frg-1, glb-26, grp-1, hel-1, his-72, hlh-2, hpl-2, hrpa-1, hsb-1, htz-1, kbp-2, kbp-3, kbp-4, kin-10, knl-3, lido-9,
lin-37, lin-54, lsm-1, lsm-3, lsm-4, lsm-5, lsm-6, mdf-2, mdt-18, mis-12, mog-2, mog-3, mrg-1, ned-8, orc-2, pcn-1, phip-1, pmlr-1, pola-1, pot-1, ran-1, rbm-22, rbx-1, repo-1, rfc-2,
rfc-3, rnp-2, rnp-3, rnp-7, rpb-10, rpb-11, rpb-12, rpb-5, rpb-6, rpb-7, rpb-8, rsp-2, rsp-4, rsp-6, set-1, sftb-6, ska-1, smo-1, snfc-5, snr-1, snr-2, snr-3, snr-4, snr-5, snr-6,
snr-7, snrp-3, snu-13, spcs-2, T01C3.2, T07F10.3, T19H12.2, taf-10, tass-1, tba-1, tbb-2, tipn-1, top-1, ung-1, W09G3.8, wdr-46, Y48A6B.3, Y57E12AL.6, ZK856.11
